Organism: Danio rerio
Source: FishEnrichr library Phenotype GeneRIF Predicted zscore
Set type: genes predicted for the term from their co-expression with genes already linked to it

Genes (95):
- ackr3b (atypical chemokine receptor 3b)
- adgrg6 (adhesion G protein-coupled receptor G6)
- ajuba (ajuba LIM protein)
- and1 (actinodin1)
- and2 (actinodin2)
- angptl2b (angiopoietin like 2b)
- angptl6 (angiopoietin like 6)
- anxa3a (annexin A3a)
- atoh1a (atonal bHLH transcription factor 1a)
- bmp2a (bone morphogenetic protein 2a)
- boc (BOC cell adhesion associated, oncogene regulated)
- ccndx (cyclin Dx)
- cdo1 (cysteine dioxygenase, type I)
- cdon (cell adhesion associated, oncogene regulated)
- cemip2 (cell migration inducing hyaluronidase 2)
- cldn15lb (claudin 15-like b)
- cnn2 (calponin 2)
- col18a1a (collagen type XVIII alpha 1 chain a)
- col1a1a (collagen, type I, alpha 1a)
- col1a1b (collagen, type I, alpha 1b)
- col4a5 (collagen type IV alpha 5 chain)
- col4a6 (collagen, type IV, alpha 6)
- creb3l2 (cAMP responsive element binding protein 3 like 2)
- cyp26b1 (cytochrome P450 family 26 subfamily B member 1)
- dla (deltaA)
- dld (deltaD)
- dlx3b (distal-less homeobox 3b)
- dlx5a (distal-less homeobox 5a)
- egfl6 (EGF like domain multiple 6)
- enc3 (ectodermal-neural cortex 3)
- ephb4b (eph receptor B4b)
- f10 (coagulation factor X)
- fgf10b (fibroblast growth factor 10b)
- fgf20b (fibroblast growth factor 20b)
- fgfr2 (fibroblast growth factor receptor 2)
- foxa2 (forkhead box A2)
- fras1 (Fraser extracellular matrix complex subunit 1)
- frem1b (Fras1 related extracellular matrix 1b)
- gamt (guanidinoacetate N-methyltransferase)
- gatm (glycine amidinotransferase (L-arginine:glycine amidinotransferase))
- gfi1aa (growth factor independent 1A transcription repressor a)
- gli1 (GLI family zinc finger 1)
- gli2a (GLI family zinc finger 2a)
- gli2b (GLI family zinc finger 2b)
- gpx4a (glutathione peroxidase 4a)
- her12 (hairy-related 12)
- hmcn2 (hemicentin 2)
- ihha (Indian hedgehog signaling molecule a)
- isl2a (ISL LIM homeobox 2a)
- itga8 (integrin subunit alpha 8)
- jag1b (jagged canonical Notch ligand 1b)
- kcng4b (potassium voltage-gated channel modifier subfamily G member 4b)
- kremen1 (kringle containing transmembrane protein 1)
- lama5 (laminin subunit alpha 5)
- loxa (lysyl oxidase a)
- lrp5 (low density lipoprotein receptor-related protein 5)
- lum (lumican)
- mdka (midkine a)
- meis1b (Meis homeobox 1 b)
- met (MET proto-oncogene, receptor tyrosine kinase)
- mmp11a (matrix metallopeptidase 11a)
- mmp14a (matrix metallopeptidase 14a (membrane-inserted))
- mmp2 (matrix metallopeptidase 2)
- myo1b (myosin IB)
- net1 (neuroepithelial cell transforming 1)
- neurog1 (neurogenin 1)
- notch3 (notch receptor 3)
- otol1a (otolin 1a)
- pax2a (paired box 2a)
- pax9 (paired box 9)
- pcsk5a (proprotein convertase subtilisin/kexin type 5a)
- plod1a (procollagen-lysine, 2-oxoglutarate 5-dioxygenase 1a)
- ptch2 (patched 2)
- rbm24a (RNA binding motif protein 24a)
- rpl5a (ribosomal protein L5a)
- s100s (S100 calcium binding protein S)
- sdc2 (syndecan 2)
- serpinh1b (serpin peptidase inhibitor, clade H (heat shock protein 47), member 1b)
- shbg (sex hormone-binding globulin)
- six1b (SIX homeobox 1b)
- slc17a8 (solute carrier family 17 member 8)
- slc2a2 (solute carrier family 2 member 2)
- sox21a (SRY-box transcription factor 21a)
- sp9 (sp9 transcription factor)
- sparc (secreted protein, acidic, cysteine-rich (osteonectin))
- tbx1 (T-box transcription factor 1)
- tbx2b (T-box transcription factor 2b)
- thbs4b (thrombospondin 4b)
- tmc2a (transmembrane channel-like 2a)
- ttpa (tocopherol (alpha) transfer protein)
- wls (Wnt ligand secretion mediator)
- wnt11 (wingless-type MMTV integration site family, member 11)
- wnt2 (wingless-type MMTV integration site family member 2)
- wnt5b (wingless-type MMTV integration site family, member 5b)
- yap1 (Yes1 associated transcriptional regulator)

Gene list: pancreatic bud
